Organism: Homo sapiens
Source: Enrichr library DisGeNET
Set type: genes associated with a disease
Resource: https://www.disgenet.org

Genes (21):
HES7 CPLX1 CTBP1 FGFRL1 ANKRD11 GLI3 RIPPLY2 RECQL4 TMCO1 ROR2 SIX6 MAP3K7 NELFA LETM1 DLL3 MESP2 NSD2 LFNG CHRNG NXN SOX2

Gene list: Rib fusion
